Organism: Homo sapiens
Source: Harmonizome

CPAP (gamma-tubulin small complex; A complex usually comprising two gamma-tubulin molecules and two conserved non-tubulin proteins. Some gamma-tubulin small complexes are thought to be the repeating unit making up the core of the gamma-tubulin ring complex. (Gene Ontology, GO_0008275))
ASB2, ASB4, CUL5, RBX1, RNF7, ELOB (cul5-ring ubiquitin ligase complex; A ubiquitin ligase complex in which a cullin from the Cul5 subfamily and a RING domain protein form the catalytic core; substrate specificity is conferred by an elongin-BC adaptor and a SOCS/BC box protein. (Gene Ontology, GO_0031466))
GOLGA3, HID1 (extrinsic component of golgi membrane; The component of a Golgi membrane consisting of gene products and protein complexes that are loosely bound to one of its surfaces, but not integrated into the hydrophobic region. (Gene Ontology, GO_0090498))
KIF18B, MAP9, PAFAH1B1 (astral microtubule; Any of the spindle microtubules that radiate in all directions from the spindle poles and are thought to contribute to the forces that separate the poles and position them in relation to the rest of the cell. (Gene Ontology, GO_0000235))
RAD21, RAD21L1, REC8, SMC1B, SMC3 (nuclear cohesin complex; A cohesin complex required for cohesion between sister chromatids that remain in the nucleus. (Gene Ontology, GO_0000798))
FCER1G, MS4A2 (fc receptor complex; A protein complex composed of a subunit or subunits capable of binding the Fc portion of an immunoglobulin with additional signaling components. The complex functions as a receptor for immunoglobulin. (Gene Ontology, GO_0032997))
BMPR2 (spanning component of membrane; The component of a membrane consisting of gene products and protein complexes that have some part that spans both leaflets of the membrane. (Gene Ontology, GO_0089717))
PRPS2, PRPSAP1, PRPSAP2 (ribose phosphate diphosphokinase complex; A protein complex having ribose phosphate diphosphokinase activity. (Gene Ontology, GO_0002189))
RAD21, RAD21L1, REC8, SMC1B, SMC3 (nuclear meiotic cohesin complex; A cohesin complex that mediates sister chromatid cohesion in the nucleus during meiosis; has a subunit composition distinct from that of the meiotic cohesin complex. (Gene Ontology, GO_0034991))
ADGRG1, GFAP (astrocyte end-foot; Terminal process of astrocyte abutting non-neuronal surfaces in the brain. (Gene Ontology, GO_0097450))
APOB (mature chylomicron; A chylomicron that contains apolipoprotein C2 (APOC2), a cofactor for lipoprotein lipase (LPL) activity, and has a mean diameter of 500 nm and density of 0.95g/ml. Mature chylomicron particles transport exogenous (dietary) lipids from the intestines to other body tissues, via the blood and lymph. (Gene Ontology, GO_0034359))
TOP2A (viral integration complex; A nucleoprotein complex containing viral genetic material and associated viral and host proteins, which is capable of inserting a viral genome into a host genome. (Gene Ontology, GO_0019035))
CABYR (sperm end piece; The short tip of the sperm flagellum, adjacent to the sperm principal piece and furthest from the sperm head, which contains only the axoneme surrounded by the plasma membrane. (Gene Ontology, GO_0097229))
CLU, NEFH, NEFM, PICALM (neurofibrillary tangle; Intracellular knot or clump of neurofibrils seen in the cerebral cortex in Alzheimer's disease. (BRENDA Tissue and Enzyme Source Ontology, BTO_0000936))
CIB2, ITGA7, NEURL2, NRAP, SMPX (muscle tendon junction; A cell-substrate junction found at the terminal anchorage site of skeletal muscle cells to tendons. (Gene Ontology, GO_0005927))
ATP1A3, GPER1, SRGAP2 (dendritic spine head; Distal part of the dendritic spine, that carries the post-synaptic density. (Gene Ontology, GO_0044327))
ENO1, ENO2, ENO3 (phosphopyruvate hydratase complex; A multimeric enzyme complex, usually a dimer or an octamer, that catalyzes the conversion of 2-phospho-D-glycerate to phosphoenolpyruvate and water. (Gene Ontology, GO_0000015))
TRAPPC1, TRAPPC10, TRAPPC4, TRAPPC5, TRAPPC8 (trapp complex; A large complex that acts as a tethering factor involved in transporting vesicles from the ER through the Golgi to the plasma membrane. A TRAPP (transport protein particle) complex has a core set of proteins which are joined by specific subunits depending on the cellular component where a given TRAPP complex is active. (Gene Ontology, GO_0030008))
CUL7, FBXW8, RBX1, SKP1 (cul7-ring ubiquitin ligase complex; A ubiquitin ligase complex in which a cullin from the Cul7 subfamily and a RING domain protein form the catalytic core; substrate specificity is conferred by a Skp1 linker and an F-box protein. (Gene Ontology, GO_0031467))
B2M, LNPEP, RAB32, RAB38 (early endosome lumen; The volume enclosed by the membrane of an early endosome. (Gene Ontology, GO_0031905))
CUL4B, DDB1, DDB2, DTL, RBX1 (cul4b-ring e3 ubiquitin ligase complex; A ubiquitin ligase complex in which a cullin from the Cul4B subfamily and a RING domain protein form the catalytic core; substrate specificity is conferred by unknown subunits. (Gene Ontology, GO_0031465))
CHM, CHML, RABGGTA, RABGGTB (rab-protein geranylgeranyltransferase complex; A heterodimeric enzyme complex, which in mammals is composed of an alpha and a beta subunit, and which associates with an accessory protein Rep (Rab escort protein). Catalyzes of the transfer of a geranyl-geranyl group from geranylgeranyl pyrophosphate to a Rab protein. (Gene Ontology, GO_0005968))
JUP (gamma-catenin-tcf7l2 complex; A protein complex that contains gamma-catenin and TCF7L2 (TCF4), binds to the TCF DNA motif within a promoter element, and is involved in the regulation of WNT target gene transcription. (Gene Ontology, GO_0071665))
ADORA1, ARFGEF2, CHRM1, CHRM3, GRM7, GSG1L (asymmetric synapse; A type of synapse occurring between an axon and a dendritic spine or dendritic shaft. Asymmetric synapses, the most abundant synapse type in the central nervous system, involve axons that contain predominantly spherical vesicles and contain a thickened postsynaptic density. (Gene Ontology, GO_0032279))
TOLLIP (interleukin-18 receptor complex; A protein complex that binds interleukin-18; comprises an alpha and a beta subunit. (Gene Ontology, GO_0045092))
OVGP1 (egg coat; A specialized extracellular matrix that surrounds the ovum of animals. The egg coat provides structural support and can play an essential role in oogenesis, fertilization and early development. (Gene Ontology, GO_0035805))
C1QA, C1QB (complement component c1 complex; A protein complex composed of six subunits of C1q, each formed of the three homologous polypeptide chains C1QA, C1QB, and C1QB, and tetramer of two C1QR and two C1QS polypeptide chains. (Gene Ontology, GO_0005602))
TINF2 (perinucleolar chromocenter; A chromocenter adjacent to the nucleolus. (Gene Ontology, GO_0010370))
JCHAIN (iga immunoglobulin complex, circulating; A protein complex composed of two identical immunoglobulin heavy chains of an IgA isotype and two identical immunoglobulin light chains, held together by disulfide bonds, sometimes complexed with J chain or J chain and secretory component, and present in the extracellular space, in mucosal areas or other tissues, or circulating in the blood or lymph. (Gene Ontology, GO_0071746))
ABAT (4-aminobutyrate transaminase complex; A homodimeric protein complex that possesses 4-aminobutyrate transaminase activity. (Gene Ontology, GO_0032144))

Collection: GO Cellular Component Annotations 2015
